Organism: Homo sapiens
Source: Harmonizome dataset GWAS Catalog SNP-Phenotype Associations
Set type: phenotype
Association: gene-phenotype associations by manual GWAS curation
Measurement: genetic association by data aggregation from genome-wide association and other genetic association studies

Genes (29):
- LIN28B (lin-28 RNA binding posttranscriptional regulator B)
- ZNF483 (zinc finger protein 483)
- RXRG (retinoid X receptor gamma)
- SKOR2 (SKI family transcriptional corepressor 2)
- CCDC85A (coiled-coil domain containing 85A)
- CRTC1 (CREB regulated transcription coactivator 1)
- GAB2 (GRB2 associated binding protein 2)
- BEGAIN (brain enriched guanylate kinase associated)
- TRIM66 (tripartite motif containing 66)
- RBM6 (RNA binding motif protein 6)
- CENPW (centromere protein W)
- KLHDC8B (kelch domain containing 8B)
- FTO (FTO alpha-ketoglutarate dependent dioxygenase)
- KDM3B (lysine demethylase 3B)
- PHF21A (PHD finger protein 21A)
- AKT3 (AKT serine/threonine kinase 3)
- EEFSEC (eukaryotic elongation factor, selenocysteine-tRNA specific)
- OLFM2 (olfactomedin 2)
- LRP1B (LDL receptor related protein 1B)
- SLC14A2 (solute carrier family 14 member 2)
- ECE2 (endothelin converting enzyme 2)
- CYP19A1 (cytochrome P450 family 19 subfamily A member 1)
- RORA (RAR related orphan receptor A)
- B3GALNT1 (beta-1,3-N-acetylgalactosaminyltransferase 1 (Globoside blood group))
- KIRREL3 (kirre like nephrin family adhesion molecule 3)
- UNC13C (unc-13 homolog C)
- DSCAML1 (DS cell adhesion molecule like 1)
- AGAP1 (ArfGAP with GTPase domain, ankyrin repeat and PH domain 1)
- ZFHX4 (zinc finger homeobox 4)

Gene set: Menarche (age at onset)
disease cluster belonging to disease group reproduction (Genetic Association Database)
Link: https://www.ebi.ac.uk/gwas/search?query=Menarche (age at onset)
